Organism: Gallus gallus
Source: Gene Ontology annotations
Aspect: biological process
Evidence codes: IEA electronic annotation

Genes annotated directly (1):
- F1NKG5: involved in, IEA

Further genes annotated to more specific terms (3):
A0A8V1A7Z6 EGLN1 HYOU1

GO term: negative regulation of cellular response to hypoxia
Any process that stops, prevents or reduces the frequency, rate or extent of cellular response to hypoxia.
Identifier: GO:1900038
Synonyms: down regulation of cellular response to hypoxic stress; down regulation of cellular response to lowered oxygen tension; down-regulation of cellular response to hypoxic stress; down-regulation of cellular response to lowered oxygen tension; downregulation of cellular response to hypoxic stress; downregulation of cellular response to lowered oxygen tension
Parent terms: is a negative regulation of cellular process; is a negative regulation of response to stimulus; is a regulation of cellular response to hypoxia
Regulates: negatively regulates cellular response to hypoxia
Child terms with annotated genes: negative regulation of hypoxia-inducible factor-1alpha signaling pathway (1); negative regulation of hypoxia-induced intrinsic apoptotic signaling pathway (2)
